Organism: Homo sapiens
Source: Harmonizome dataset GWASdb SNP-Phenotype Associations
Set type: phenotype
Association: gene-phenotype associations by manual GWAS curation
Measurement: genetic association by data aggregation from genome-wide association and other genetic association studies

Genes (1639):
ASIC2, TRIM26, ITIH3, MIR137HG, LMAN2L, ANK3, MAD1L1, NCAN, CNNM2, SDCCAG8, SYNE1, CACNA1C, POLR1H, PALB2, TSNARE1, AS3MT, NT5C2, MRM2, BTN3A2, DGKH, INTS7, FBLN1, MYO5B, LOC285819, ABI3BP,
BTN2A1, ITIH1, TENM4, CACNB2, CSMD1, LOC100507195, ADAMTS16, GPC6, CADM2, VWA8, EGFR, MCTP1, PRSS35, TRANK1, DPY19L3, PBRM1, MUCL3, TCF4, TOP6BL, CNTNAP2, NFIA, SPCS1, GLT8D1, GNL3, NEK7,
PHF8, NEK4, PHF7, MACROD2, MGAT4A, NALCN, RERE, DOK5, RBMS3, LOC100507564, BRD2, SPTLC1, PALS2, TSPAN8, B3GALT5, LAMP3, NCKAP5, NUMB, DIPK1A, TRAIP, SLC4A4, LRRTM4, ADAM19, SLC35F4, PGPEP1,
CTSF, BPI, CAMKMT, CDC25B, TMEM132C, CACNB3, KCNMB2, TLE4, DMTF1, CGNL1, SAA2, GOLGA3, TMEM243, MUC22, FAM151B, PDLIM3, LINC00578, ANKS1B, ZNF490, HNRNPC, KIF21B, RFX2, CMTM8, GRIK5, ATP8B3,
SGO1, TDRD9, EFNA5, PRKAG2, DPP10, MYO18B, GPM6A, PPP2R2B, ZFYVE16, LINC02694, GABRB1, TMCC3, IFT88, MSRA, GARNL3, NLRC5, PAQR5, ABCD1, FOXO6, RASIP1, CRACDL, ST3GAL1, VAT1L, SORBS1, CDKN1A,
NKAIN2, ITPR2, LINC00113, PTPRG, RPL5, RBFOX1, GDA, VPS13C, BRWD1, PRSS3, KIAA1549L, NPAS3, CACNA2D3, POLR1D, MYOM3, SMARCAD1, COL4A2, ATP6V1B2, SEMA3A, NTM, MRTFA, NFIX, TMCC1, PDE3A, ATP8A2,
CTSH, NALF1, FSTL4, FHIP1B, FNDC3B, RASSF4, ABCA1, FRMD3, BASP1-AS1, ZMIZ1, AUTS2, CACNA2D1, DMD, NGF, GRIK1, SNORC, KAT2B, ADAMTS14, ENTREP1, TMEM63C, KMT2A, TTC39B, CELF5, ZZEF1, DLC1,
ZNF385D, KIF5B, HECW2, CNTN6, RALBP1, TACC1, RGS6, MARCHF5, CRYBB1, C15orf32, COL28A1, SIAE, ERC2, ADAMTS6, NTRK3, SVEP1, PRKCH, NCOA5, MAGI1, CREG1, FGD2, CNTN4, MCTP2, INPP4A, GARRE1,
NREP, PRPF3, CTNND2, BCAS1, GRIN2A, MCC, SNX8, TTL, RNPEPL1, CLEC17A, KDM4C, NEURL1, ABLIM1, CAPN13, WDR37, EML6, SETD4, LINC02906, COMMD10, HDAC4, FAT4, ZNF804A, HYCC1, MYOM2, DOCK6,
WSCD2, PTPRN2, TCF7L1, RGS5, SPACA6, ATL2, MAPK10, PTBP2, LINC00558, KCNS1, SNTB1, WHRN, CNTN1, PCBP3, LRRC7, VRK2, PRKCE, FHOD3, FANCL, TRDN, DYSF, RIN3, SEZ6L, MYO16, UOX,
SNAP91, GRIK2, ADAMTS19, WWC3, LOC100133207, DTNA, CACNA1D, NCAM2, FUT9, BCAP31, MMP20, VIPR1, ITGBL1, CACNA2D4, MAGI2, CYFIP2, LPP, GABRG1, ZMAT4, FRMD6, USH2A, SORCS2, LNX2, POU2F3, FBLN2,
TRPC6, ADRA1B, CTNNA3, ADGRL3, LINC03033, STK4, ANK2, RBM20, SBF2, NCR2, COL2A1, SH3PXD2A, DENND1A, FOCAD, SDK1, DENND5B, ANXA10, BTRC, CENPO, ARL15, PID1, TOX2, SPRED2, SLC28A3, PLCG2,
STX18, FHIT, AGBL4, ITPRIP, MYO5A, PTPRD, RADIL, TOM1L1, GAS7, TRAM2, CCDC148, RYR3, PRKAB1, GRAP2, CCSER1, JAZF1, SEMA4A, DNAAF9, ARHGEF10, SFI1, SDC2, ARAP3, SEMA6A, PPM1H, FRY,
DLX6-AS1, MGMT, ATXN7, ZNF716, SLC67A2, TRPC7, DGKI, SPON1, MACROD1, ROR1, GABARAPL1, PEPD, AMPH, MYOF, CRIM1, CAMK1D, SLC1A2, CLSPN, LDLRAD3, WRN, TMEM233, TCERG1L, SLC24A3, CNTNAP5, CUL5,
ENTPD5, CCNH, FGF14, ATXN1, WBP2NL, VTI1A, SEPTIN3, SCARA5, PAQR8, IRF2, GABRR2, DAB1, TMEM132D, PDZD8, SATB1, GRM1, MIR100HG, PDE4B, DRAM2, PDE10A, CELF4, KYNU, CDH4, MYL2, ZC3H18,
TMPRSS4, PRKCQ, WWOX, FANK1, LOC100132330, VGLL4, SLC28A1, GRHL2, NID1, GMDS, DNAH9, EPHB1, COP1, TBC1D15, IMPG1, COL11A1, BTBD16, CMIP, STMN4, ATP10A, LRRIQ1, COL13A1, MYL1, BTAF1, PRIM2,
NAV3, NAGA, NOS1AP, UST, USP34, ANKLE2, LOC100505853, SMAD5, OTC, SPATA8, THTPA, MPZL2, COL19A1, RFTN1, PABPC4L, KIF5A, PPFIBP2, FUT4, PKIA, TBCD, MGAT5, SYNPR, ST18, BBS4, SERPINB11,
EYA4, SGCZ, GUCY1B2, IGF1, CATSPERB, CDH13, CYP3A43, RANBP3, MED26, BIVM, PCMTD2, ZGRF1, CARS2, SLC3A1, SCN8A, LRP8, DNM1L, PTPRT, PRICKLE1, LTAP1, GFRA1, UBAP2L, FER, NAALADL2, ATP8B4,
SLC12A8, PALLD, NRG3, SPTBN1, CFAP299, TMEM268, ADNP2, PLA2G4C, STK32B, INSIG2, BCL11A, HNRNPLL, MGAM, FRMPD4, UNC80, PCIF1, GUCY1B1, ASTN2, FMNL2, CLMN, PTER, LOC100288974, IRAK2, ATP6V0A4, CDS2,
TTLL6, HACD2, MPRIP, ARHGAP22, ABHD16A, SORL1, FRAS1, CUX1, LY75, DGKB, PDE4D, RGS17, PPP2R2A, WIPI2, BIVM-ERCC5, PCOLCE2, MYH11, DCC, SCUBE1, TMEM51, ACTR3B, PCDH15, PIGT, TSPAN18, ZNF195,
FAM13A, SLAIN1, KCNG4, KIAA1671, ADPGK, ADAMTS17, IGSF5, NSMCE1, DDX60L, TRIM9, PSD3, ARHGEF26-AS1, KCNMA1, SLC14A2, FBXL17, APOOL, PIWIL4, LMNTD1, MAGEL2, DECR1, ABTB2, MAMDC2, GTF2A1, KDM5B, DSCAML1,
MTR, RAPGEF4, PTPRU, KCND2, PMFBP1, MAGOH, CTNNA2, SMYD3, ZFYVE28, ADAMTS2, DDX27, RASA3, SDHAF3, SLC47A2, STARD13, RGS3, HDAC9, SLIT3, IRAG1, PCLO, CLDN10, LOC100129027, ZNFX1, SH3KBP1, CDKAL1,
COX20, SIL1, GREM2, MEP1B, NRXN1, LARS1, ADGRD2, SLC38A10, PPFIBP1, PES1, RNASET2, VPS13A, DTHD1, SLC35A5, FER1L6, CTIF, AKAP1, RNF144B, RRP1, LMO3, KANK1, GOT1, DAPK1, SPP2, SLC39A11,
SUPV3L1, TNR, TSHR, PSMD14, PDE7B, TAB2, DLG2, EFHC1, KCNQ3, FAM107B, DPYD, KDM3B, MAPKAP1, TPRG1, EDNRB, KYAT3, CDC42BPB, LRP1B, PLD1, ERMAP, SHOC1, CCDC25, SMIM21, DIS3L2, TF,
ESRRG, CNGA3, ATP4B, TMEM108, ISM1, ZCCHC2, CPED1, FAM81A, KDM1B, POLR1HASP, CNTN3, SLC38A1, NUBPL, PRKG1, TWF1, SSPOP, OR4K13, TRPV2, DOK6, DSCAM, RPRD1B, AKAP13, HPGDS, LARS2, JAZF1-AS1,
OLA1, GALNT10, PTGIS, CARTPT, BBS7, PDGFB, TTLL9, MEST, SHLD1, CPXM2, LRRC4C, ZNF37A, RASD2, OR52E2, KDR, RAB3C, PLSCR4, PKNOX2, CERCAM, NR3C2, PAX5, NTRK2, EEPD1, FAM171A1, SYT2,
LTBP2, ANKFN1, TMEM156, QKI, HS3ST4, TIAM2, LOC100506082, SAMD5, SLC22A15, SERINC5, SACS, B3GAT2, NRXN3, MEGF6, EXO1, OVCH1, SCLY, MAOB, SULF2, SP2, XRCC4, FFAR4, INTS9, WDR11, LIMCH1,
MALRD1, DDX4, CXCR1, PHACTR2, HPN, ROBO2, LOC100506457, PIAS1, KDM4B, TNFRSF10D, PREPL, UNC13A, VAMP4, ENOX1, ZNF638, SLC25A21, CD93, GALNT18, PRKCZ, PLCB1, ACAD10, LCP1, MSRB3, ROBO1, LOC100505938,
PDZRN4, LOC100506985, ADGRG5, SPATA17, ZC3H12C, ZC3H12D, WASHC4, CWC27, AKAP3, FAM124A, SH3GLB1, MND1, ABTB3, TMEM131L, FRMD4A, NT5C1A, FLJ32955, TTC7A, LHFPL2, ARMH4, ZFHX2, LOC284837, TNC, ADAM12, RIN2,
CDH23, TMEM267, QPCT, SMAD5-AS1, GNAQ, NEIL3, GUCA1C, RAB38, CRPPA, CFAP69, MDGA1, SMG1, VWC2, PLXDC2, AOAH, TPM3, SPOCK1, FAM178B, HECW1, GLCCI1, FOXK1, HK2, FLRT2, SGMS1, PINX1,
PKP4, TRIM8, KIAA1217, GABRB2, CHST11, CA10, PRDM5, SHISAL2B, TMEFF2, DVL2, MIR99AHG, SESN3, KLHL32, ATG3, TRPC5, QPCTL, JADE2, PLA2G4A, RBSN, PRDM11, AFM, INPP4B, SYT9, PHF1, MCPH1,
EHD2, EPYC, FARP1, CFTR, PDRG1, SLC4A11, KCNIP4, MTMR4, PPP1R21, FLJ21408, SREK1IP1, MYLK, EIF4G2, GOT2, LINC00583, LOC388210, HSF5, IQGAP2, TPRG1L, FMN1, NKAIN3, ULK4, TBXAS1, ADARB2, HMCN1,
BMS1, TIAM1, LOC100506532, ZNF365, CTU2, PXDNL, NFIB, AMIGO2, TENM2, CALCR, RCAN3, REST, KCNK10, SGIP1, CHFR, SIM2, SOHLH2, RNLS, BSN, IL17B, GATA4, SYNGAP1, BFSP1, CNTN5, ZC3HAV1,
TAOK2, DNAH5, ARFGEF3, HPS1, VEPH1, VWA5B1, RORA, NXN, GBP4, SYN3, RLIG1, FOXP1, ZNF804B, MYOM1, SIPA1L1, NLRP8, AKAP6, FAM171B, GRM8, CCDC102B, SEMA5A, SNHG29, KIFC1, L3MBTL4, TTC8,
GLIS3, PAIP2B, RSPO4, RNF7, ZNF749, CPEB2, PLD5, LOC440040, LINC01559, SCAF4, ADGRB3, CPN1, PRPF40A, FPR3, SSTR2, KCND3, RNF152, ARFGAP2, TARBP1, THY1, LRRN2, LINC00473, PLCH1, CHRNB3, UNC13C,
PTPRB, PHLDB2, ELAC2, KLHL41, SEMA3D, DNAH17, FCER2, HEATR1, GNPTAB, TACC3, SLBP, DCBLD1, LAMA3, HNRNPM, PNPLA1, CAGE1, SPATA6, ABCC1, MYO10, IL11, SLC24A2, AKAIN1, LSAMP, DNM1, BBS5,
RGS7, CDIN1, TMEM117, MIR9-2HG, FPGT-TNNI3K, MYSM1, NBEA, CRADD, FGD5, MEX3A, ATP2B1, ODAM, PDGFRL, BCAT1, LOC284009, KC6, TMEM129, UNC13B, ALB, MAML3, CHRM5, BOD1L1, LINC00299, KCNK1, BICD1,
CHPT1, NRG1, FLJ45872, HMGCLL1, MGLL, EML5, PCSK5, DOC2A, LOC440600, MANBA, TTC12, ITPA, FMOD, GALNT17, METTL16, ACADL, NCSTN, INKA2, ACOXL, GRM3, TRHR, DOCK2, SKAP1, ATXN7L1, LINC01554,
CSN3, PRDM14, GATA3, PLPP1, GUCY1A2, AMMECR1L, NPFFR1, SAMD12-AS1, SUMF1, ZBED5, ZNF440, ATRNL1, LOC100288336, LZTS2, CD34, AOX2P, LOC100506289, ASAP1, NR2C2, TMOD4, NPHP4, COL6A6, RAC1, CORO2A, NSMCE2,
RAB11FIP4, ASNS, BZW1, TC2N, ESR2, DYNC1I2, PHLDB3, PRIMA1, TTC9, NXPH2, SEPTIN4, GABRA5, IGF2R, TVP23A, ANO6, PSG9, DENND5A, FAT2, HOXA3, SLC44A5, ACTN1, SCOC, HLA-F-AS1, RAP1GAP, GAD2,
RAF1, HTRA1, POU1F1, RORC, LOC100506188, CADPS, GNAI1, SPATA16, RALGPS2, ITPR3, F13A1, TSHZ3, CSTPP1, KCNN1, INCENP, C2orf69, MARCHF1, C9orf153, CLSTN2, SLC7A9, MECOM, THSD4, LATS2, NEK10, TMEM41B,
DNAH6, FSIP1, MTUS1, TRPV1, RFWD3, GRID1, NR5A2, FBXO38, TRDMT1, PPM1E, VAV3, DSP, PRKG2, GRID2, CHMP2B, PAX7, NETO1, COQ8A, SLC6A7, CNBD1, KIF16B, MDN1, PHF10, LOC100288798, ZDHHC21,
KIAA0408, COX6B1, ZBTB16, PTPN14, MAP10, CCL15, STEAP3, CACNG1, GALNT16, LOC284080, EYS, LINC00525, CGA, MCF2L2, LOC100128993, JAK1, MYO18A, ANO4, INO80E, SELE, STK36, DOCK9, CDC42BPA, GRIN2B, EIF2B1,
NUP98, TCF15, CNIH1, KITLG, MPPED2, TBC1D32, ECHDC1, SLC16A4, ZSCAN32, ARHGAP26, CLYBL, QTGAL, ZNF488, NCMAP, RAI14, BRSK2, RLBP1, TENT4A, SLC25A12, TSC22D1, LUZP2, TEX14, LOC100630923, HHAT, ACOT6,
TRPM3, BMP5, BDH1, HLCS, CAND1, MAP9, THSD7B, EMID1, ARG1, MYO9B, MNDA, SPATS2L, RFC3, TNNT3, PLVAP, SLC9A9, SCIN, SNAP25, TNIK, MGAT5B, TMEM219, LOC100506159, GMPS, CTTNBP2, PRKRIP1,
BACH2, ZBTB9, GAS2, SPART, TMEM135, PARD3B, CASC15, EBAG9, ANKRD28, NUGGC, CEP290, SLC37A2, HINT1, FGGY, FANCI, FIRRM, KCTD16, KCNAB1, COA6, BMP6, UBE2QL1, KCNS3, ATP2C2, VCAM1, LRMDA,
SUMO4, SCYL3, BCL6, ACACB, RAD51C, PIEZO2, DOCK5, RNF146, STK24, TAF1L, ANTXRL, SLC66A1, TRIM40, STEAP4, LRRC75A, SLC25A36, RHBDD1, RPSAP52, IL4R, TSHZ2, GRM7, SUSD1, PLAGL1, MED23, LASP1,
CCDC180, KNG1, SHC3, GABRG3, ADAM29, ALDH1L2, STIMATE-MUSTN1, CSGALNACT1, CPLX2, HYLS1, SOX5, CPPED1, PTGFRN, USP24, IGSF21, EPHB2, ZNRF1, NSUN7, DKK2, CAP2, TMEM26, ARHGAP8, LOC401324, LOC286370, EDA,
RDX, KAT6B, GFRAL, ZNF385B, KCNJ3, MAPRE1, CDH12, KANK4, TAFA1, TNFAIP8, LOC100506860, CCN4, PRDM16, SFSWAP, TRIM10, IRF8, CLASP1, FAM194C, ORAI2, C1orf87, SLC5A7, PITRM1, FABP12, KBTBD8, NFX1,
CNNM1, ADAMTSL3, MICU3, RASSF2, KATNAL1, PLEKHA1, LAMA4, DNASE1, STK39, TPCN2, TRIM66, GLT1D1, APAF1, RAPGEF1, KIAA1549, STARD9, LHFPL5, ZNF516, GLI3, HRH1, TYW5, CDS1, SHISA9, HEBP2, SLC22A8,
TLR6, SLC29A4, LIMD1, TNK1, TRIM6, TNS2, MAP4K5, ASIC1, SLC19A4P, CAV2, CENPU, CYP2C18, RSPO2, PKHD1, CACNA1A, ITGB1, SPNS3, SART3, POU6F1, ANKRD44, MYLK3, EPB41L3, CAPS2, FAM241A, FARSB,
ADAMTSL1, IGFL2, SOD2, CAMTA1, EXT2, ABLIM2, KLRF2, DDX20, LOC441666, SLC22A3, A1CF, DDB2, IL1RAP, TDP2, LMNA, MOXD1, CDCA8, CTXN3, DDAH1, SGCD, ME2, NAV2, LOC100133286, SLC35D4, LINC02817,
MEP1A, OSBPL6, ATL1, IMMP2L, ZNF354B, TTC27, SHANK2, CISD2, MYH15, PTPN3, FIGNL2, NPAS2, RNF25, FSTL5, GDAP2, ZHX2, NLRP5, MTMR14, SLC9B2, HGF, HERC4, EPS15L1, CD86, RDH10, EXOC2,
TGFBR3, PAMR1, ITGA8, RMST, PLIN4, AK5, HIVEP2, NCK2, REC114, MTREX, PLEKHA5, SELL, AHCTF1, GNG7, CNTNAP4, ME1, MS4A15, CLUL1, USP2, FOLH1, LINC00593, FOXP2, WDR27, UTP20, ITGA6,
SLIT2, PACSIN3, SPOCK3, CCL28, PLOD2, TTLL11, CHRM3, MICU1, ANKRD27, INSC, ITIH4, ARF1, HELT, SH3PXD2B, CYP1B1-AS1, GTF2H3, TRAP1, SHISA6, CDHR1, CSMD2, FRMD5, LVRN, ABCA13, LOC285627, SLCO3A1,
FHDC1, SGCG, GPR156, ANKRD26P1, CEMIP, TUBA8, TTC29, LOC285692, HMGN4, ABCB1, E2F3, THEMIS, OSER1, TTC41P, PCARE, OXR1, IL38, CLIC5, FOXN3, SYT6, ADD2, PREP, MIR3667HG, GRIA3, THSD7A,
SGPP2, OR51B5, BBOX1, LOC283693, TRIM15, CYP2C19, DYNC2H1, UBE2D3, TAFA4, NFATC1, UMODL1, TIMM17A, GPC5, PSG11, LHFPL6, SYNPO2, LDLRAD4, MVB12B, BORCS5, IL36B, ZFP2, TRMT9B, ARHGAP12, CAV1, EMP1,
PLEKHA7, CARMIL1, MACROH2A2, PLCD4, NTN4, TNFAIP6, C2CD5, LAPTM4B, TRIM35, USP37, MAML2, CNOT9, DDRGK1, ZNF142, DEFB131A, DNM3, IFT140, CERS6, FAM110C, ADGRB1, LOC441204, AP3S2, KIAA0825, ARSB, DAAM1,
PLPPR5, PDE1C, CTCFL, FBXW7, C16orf96, STXBP6, DCHS1, COL4A4, SP110, OTX2-AS1, TP53RK, SRPK1, LEKR1, FBL, SV2C, FBXO25, MYH8, DOCK4, SEMA4D, DELEC1, SCGB2B3P, ZNF815P, BICDL1, TTC32, LOC100128714,
DOCK8, SYNE2, RELN, JHY, MAP3K5, SYCP1, UPK1A, DAG1, RYR2, CHRM2, MYH13, PAG1, TNFRSF11B, ZNF385C, LOC284395, GBP2, MYLK-AS1, GBP7, HSD17B12, DEPTOR, KCNQ1, FAM135B, UBOX5, HOXA4, PDGFC,
MAPKAPK2, AGBL1, CDK10, EBF3, GABRB3, PARVA, CGRRF1, TBC1D4, PBK, CADPS2, ZFR2, LRP5L, BTBD9, CRYL1, RXRG, OPRK1, PLXNA4, SPTLC2, PSG4, DMRT3, KIF13A, XCL1, LOXHD1, CMTM6, PTH,
MAP3K20-AS1, PGBD1, HNRNPA1L2, VIL1, CCNI, HJURP, AQP9, VIP, PEBP4, BLTP3A, ABHD10, ZDHHC14, ETNK2, ITGAV, SLC29A3, FYCO1, TTC6, SNRPA1, PALM2AKAP2, KLF12, RARRES1, SERPINE2, PHLDB1, HELZ, DOCK3,
STK40, SNX10, SCD5, AAK1, CCDC80, KCNB1, HAT1, APOBEC2, ADCY2, HAUS1, CRABP1, RIMS2, SEPTIN7P9, IQGAP3, ZFHX3, GARIN1B, DYRK1B, HS6ST3, EXTL1, MEPE, S1PR2, RAB35, SRI, SLCO5A1, SGPP1,
NCALD, IL36RN, LPA, OCA2, KIAA0319, FAM180A, ERCC6L2-AS1, OC90, PER3, SCP2, STYK1, SLC9B1, NFYA, ANKS1A, HELB, APH1B, CHD6, XXYLT1, LRRC66, TAFA2, FKBP4, ST6GAL2, PRKD3, SMOC2, DPF2,
ZSCAN31, KCNJ6, CPNE8, TXNRD2, TNFRSF10B, COL23A1, ARNT2, PLCZ1, LOC100128276, LDB2, APBA1, MED12L, HAX1, RAD18, AKAP7, SLC2A13, TBC1D3P5, ADAMTS12, CR2, ALDH1L1, AGAP1, FTCDNL1, LINGO2, RBM15, KANSL1L,
URGCP, DPYSL2, RNF13, ASZ1, GARIN5B, CYTH4, LSMEM1, NCOR2, MAP1LC3B, NCOA7, OPCML, ALPK1, HSDL2, SOAT1

Gene list: bipolar affective disorder
Link: http://jjwanglab.org/gwasdb/gwasdb2/gwasdb2/go_trait/HP:0007302
